Phenotype: increased circulating alanine level
Species: Mus musculus
Database: Mouse Genome Informatics, Mammalian Phenotype annotations of single-gene genotypes
Description: increase in the amount per unit of blood of alanine, an alpha-amino acid that consists of propionic acid bearing an amino substituent at position 2
Identifier: MP:0030673
Synonyms: alaninaemia; alaninemia; hyperalaninaemia; hyperalaninemia
Parent terms: is a increased circulating amino acid level; is a abnormal circulating alanine level; is a increased alanine level

Genes whose perturbation gives this phenotype (4):
- Dao (D-amino acid oxidase): Dao<G181R>/Dao<G181R> PMID:8100053
- Mlxip (MLX interacting protein): Mlxip<tm1.2Lchan>/Mlxip<tm1.2Lchan> PMID:25145386
- Hpcal1 (hippocalcin-like 1): Hpcal1<em1Ylzg>/Hpcal1<em1Ylzg> PMID:36438486
- Slc25a4 (solute carrier family 25 (mitochondrial carrier, adenine nucleotide translocator), member 4): Slc25a4<tm2Dwa>/Slc25a4<tm2Dwa> PMID:9207786
